# GSK1693850A

Organism: Homo sapiens
Source: Probes & Drugs

Targets (11):
- PIK3CA (phosphatidylinositol-4,5-bisphosphate 3-kinase catalytic subunit alpha): inhibitor; biochemical pActivity 8.17
- PIK3C2A (phosphatidylinositol-4-phosphate 3-kinase catalytic subunit type 2 alpha): inhibitor; biochemical pActivity 5.63
- PIK3C3 (phosphatidylinositol 3-kinase catalytic subunit type 3): inhibitor; biochemical pActivity 5.95
- PIM2 (Pim-2 proto-oncogene, serine/threonine kinase): inhibitor; biochemical pActivity 5.75
- PIK3CD (phosphatidylinositol-4,5-bisphosphate 3-kinase catalytic subunit delta): inhibitor; biochemical pActivity 8.33
- PIK3CB (phosphatidylinositol-4,5-bisphosphate 3-kinase catalytic subunit beta): inhibitor; biochemical pActivity 6.39
- PI4KA (phosphatidylinositol 4-kinase alpha): inhibitor; biochemical pActivity 6.33
- PIK3C2B (phosphatidylinositol-4-phosphate 3-kinase catalytic subunit type 2 beta): inhibitor; biochemical pActivity 6.32
- PIK3CG (phosphatidylinositol-4,5-bisphosphate 3-kinase catalytic subunit gamma): inhibitor; biochemical pActivity 7.05
- PI4KB (phosphatidylinositol 4-kinase beta): inhibitor; biochemical pActivity 6.11
- PRKDC (protein kinase, DNA-activated, catalytic subunit): inhibitor; biochemical pActivity 6.4
